Gene list: Chondrocyte Differentiation (GO:0002062)
Species: Homo sapiens
Database: Enrichr library GO Biological Process 2026
Set type: genes annotated to a Gene Ontology biological process
Resource: http://www.geneontology.org/

Genes (37):
- SNX19 (sorting nexin 19)
- OSR1 (odd-skipped related transcription factor 1)
- RUNX3 (RUNX family transcription factor 3)
- BMP4 (bone morphogenetic protein 4)
- SCX (scleraxis bHLH transcription factor)
- CREB3L2 (cAMP responsive element binding protein 3 like 2)
- MEF2C (myocyte enhancer factor 2C)
- CCN3 (cellular communication network factor 3)
- WNT2B (Wnt family member 2B)
- IHH (Indian hedgehog signaling molecule)
- RUNX1 (RUNX family transcription factor 1)
- HES5 (hes family bHLH transcription factor 5)
- WNT10B (Wnt family member 10B)
- BMP2 (bone morphogenetic protein 2)
- GPLD1 (glycosylphosphatidylinositol specific phospholipase D1)
- SOX9 (SRY-box transcription factor 9)
- SLC39A14 (solute carrier family 39 member 14)
- BMPR1B (bone morphogenetic protein receptor type 1B)
- COL2A1 (collagen type II alpha 1 chain)
- SLC26A2 (solute carrier family 26 member 2)
- HMGA2 (high mobility group AT-hook 2)
- OSR2 (odd-skipped related transciption factor 2)
- FGFR3 (fibroblast growth factor receptor 3)
- SOX6 (SRY-box transcription factor 6)
- RUNX2 (RUNX family transcription factor 2)
- SULF2 (sulfatase 2)
- EIF2AK3 (eukaryotic translation initiation factor 2 alpha kinase 3)
- TGFB1 (transforming growth factor beta 1)
- NFIB (nuclear factor I B)
- DAG1 (dystroglycan 1)
- SOX5 (SRY-box transcription factor 5)
- AMELX (amelogenin X-linked)
- SULF1 (sulfatase 1)
- WNT5B (Wnt family member 5B)
- AGRN (agrin)
- BMPR2 (bone morphogenetic protein receptor type 2)
- WNT7A (Wnt family member 7A)
